Set: cell death variant WBPhenotype:0000729
Species: Caenorhabditis elegans
Database: WormEnrichr library RNAi Phenotypes WormBase 2018
Set type: genes associated with a phenotype

Genes (50):
- ced-3 (Cell death protein 3 subunit p17)
- asp-2 (Peptidase A1 domain-containing protein)
- car-1 (Protein LSM14 homolog car-1)
- K03H6.1 (G-protein coupled receptors family 1 profile domain-containing protein)
- Y41D4B.4 (TPR-like protein)
- asp-4 (Aspartic protease 4)
- Y34B4A.2 (UV radiation resistance-associated gene protein-like)
- gdi-1 (Rab GDP dissociation inhibitor)
- vps-18 (Vacuolar protein sorting-associated protein 18 homolog)
- bec-1 (Beclin homolog)
- ced-9 (Apoptosis regulator ced-9)
- dyn-1 (Dynamin)
- clp-1 (Calpain clp-1)
- B0280.17 (K Homology domain-containing protein)
- Y53F4B.7 (C2H2-type domain-containing protein)
- icd-1 (Transcription factor BTF3 homolog)
- vps-16 (Vacuolar protein sorting-associated protein 16 homolog)
- scav-2 (SCAVenger receptor (CD36 family) related)
- brc-1 (Breast cancer type 1 susceptibility protein homolog;RING-type E3 ubiquitin transferase BRCA1)
- aakg-1 (CBS domain-containing protein)
- rab-5 (small monomeric GTPase)
- clp-6 (Calpain catalytic domain-containing protein)
- clp-3 (Calpain catalytic domain-containing protein)
- asp-3 (Aspartic protease 3)
- clp-7 (Calpain catalytic domain-containing protein)
- ape-1 (Apoptotic enhancer 1 protein)
- asp-5 (Peptidase A1 domain-containing protein)
- brd-1 (BRCA1-associated RING domain protein 1)
- cgh-1 (ATP-dependent RNA helicase cgh-1)
- W05H7.2 (pseudo)
- cdc-42 (Cell division control protein 42 homolog)
- vps-11 (Vacuolar protein sorting-associated protein 11 homolog)
- cps-6 (Endonuclease G, mitochondrial)
- abt-2 (ABC transporter domain-containing protein)
- ggtb-1 (putative geranylgeranyl transferase type-2 subunit beta)
- vps-41 (Vacuolar protein sorting-associated protein 41 homolog)
- tra-3 (Calpain-5)
- rab-7 (Ras-related protein Rab-7a)
- Y77E11A.23 (TransThyretin-Related family domain)
- M57.2 (Geranylgeranyl transferase type-2 subunit alpha;Protein geranylgeranyltransferase type II)
- pifk-1A (1-phosphatidylinositol 4-kinase;PhosphoInositide Four Kinase (PI-4 Kinase))
- wah-1 (Pyr_redox_2 domain-containing protein)
- asp-1 (Aspartic protease 1)
- lron-12 (eLRR (extracellular Leucine-Rich Repeat) ONly)
- asp-12 (Peptidase A1 domain-containing protein)
- asp-6 (Aspartic protease 6)
- ags-3 (Activator of G protein signaling;TPR_REGION domain-containing protein;Tetratricopeptide repeat protein 28)
- clp-4 (Calpain clp-4)
- ced-4 (Cell death protein 4)
- vps-39 (CNH domain-containing protein;Vacuolar protein sorting-associated protein 39 homolog)
